# Abnormal Hippocampus Granule Cell Morphology MP:0009938

Organism: Mus musculus
Source: Enrichr library MGI Mammalian Phenotype Level 4 2024
Set type: genes associated with a phenotype
Resource: http://www.informatics.jax.org/

Genes (15):
- Atp1a3 (ATPase, Na+/K+ transporting, alpha 3 polypeptide)
- Camk2a (calcium/calmodulin-dependent protein kinase II alpha)
- Cdk5r1 (cyclin dependent kinase 5, regulatory subunit 1)
- Hivep2 (human immunodeficiency virus type I enhancer binding protein 2)
- MIR124-1
- MIR124-1HG
- Nedd9 (neural precursor cell expressed, developmentally down-regulated gene 9)
- Neurod1 (neurogenic differentiation 1)
- Pten (phosphatase and tensin homolog)
- Rbfox3 (RNA binding protein, fox-1 homolog (C. elegans) 3)
- Rnf19a (ring finger protein 19A)
- Scn1a (sodium channel, voltage-gated, type I, alpha)
- Tmem108 (transmembrane protein 108)
- Ywhaz (tyrosine 3-monooxygenase/tryptophan 5-monooxygenase activation protein, zeta polypeptide)
- Zfp521 (zinc finger protein 521)
